Organism: Homo sapiens
Source: Harmonizome dataset GO Cellular Component Annotations 2015
Set type: cellular component

Genes (21):
ACP3, BACE1, BST2, CD74, CD79A, CRHBP, CRHR1, ECPAS, GJA1, LAMP1, LRAT, RAB11A, SFTPC, SLC2A4, SLC40A1, SORL1, STEAP3, TPT1, TSG101, ZP2, ZP3

Gene set: multivesicular body
A type of late endosome in which regions of the limiting endosomal membrane invaginate to form internal vesicles; membrane proteins that enter the internal vesicles are sequestered from the cytoplasm. (Gene Ontology, GO_0005771)
Link: http://amigo.geneontology.org/amigo/term/GO:0005771
